Organism: Homo sapiens
Source: Enrichr library DisGeNET
Set type: genes associated with a disease
Resource: https://www.disgenet.org

Genes (56):
AGL, RNF135, PGAP3, ALX4, FOXP1, PHF8, EXTL3, IDUA, KAT6A, MCTP2, ATP6V1E1, IGF1R, ATP6V0A2, DOCK7, ZSWIM6, ADAMTS18, EXT2, CCNQ, ATP6V1A, DPYD, KPTN, CDH11, CASK, PRMT7, LRP2,
NRAS, PIGO, KIF11, CPLANE1, SH3PXD2B, RARB, MAP3K7, ASXL2, RPS6KA3, POGZ, XRCC4, EBF3, PHF21A, HDAC8, NACC1, LAS1L, RAB3GAP2, PORCN, KDM6A, PRKAR1A, ARID1B, FLNB, ELN, MLXIPL, PTPRF,
TAF1, EIF2S3, ALX3, BCOR, TFAP2A, TFAP2B

Set: Broad nasal tip
